Organism: Homo sapiens
Source: Harmonizome dataset CTD Gene-Chemical Interactions
Set type: chemical
Association: gene-chemical associations by manual literature curation
Measurement: association by literature curation

Genes (12):
CCL11, CCL3, CCL4, CXCL2, IFNG, IL10, IL13, IL2, IL4, IL4R, IL5, TNF

Set: trimellitic anhydride
A 2-benzofuran compound having oxo groups at the 1- and 3-positions and a carboxy substituent at the 5-position; the cyclic anhydride formed from the carboxy groups at the 1- and 2-positions of trimellitic acid. (Chemical Entities of Biological Interest Ontology, CHEBI_53050)
Link: http://ctdbase.org/detail.go?type=chem&acc=C015559
